silver ion transmembrane transport
Macaca mulatta, Gene Ontology annotations

The directed movement of silver (Ag+) ions across a membrane.

Identifier: GO:1902601
Parent terms: is a silver ion transport; is a monoatomic cation transmembrane transport
Aspect: biological process
Evidence codes: IEA electronic annotation

Genes annotated directly (1):
- SLC31A1 (solute carrier family 31 member 1): involved in, IEA
